# negative regulation of TOR signaling

Organism: Homo sapiens
Source: miEAA, miRPathDB GO Biological process mature

microRNAs (17):
hsa-miR-93-5p, hsa-miR-106b-5p, hsa-miR-199b-5p, hsa-miR-519c-3p, hsa-miR-106a-5p, hsa-miR-22-3p, hsa-miR-17-5p, hsa-miR-431-3p, hsa-miR-101-3p, hsa-miR-138-5p, hsa-miR-133b, hsa-miR-182-5p, hsa-miR-223-3p, hsa-miR-199a-5p, hsa-miR-494-3p, hsa-miR-200c-3p, hsa-miR-429
